microRNA set: neurotransmitter receptor transport, endosome to postsynaptic membrane (GO:0098887)
Species: Mus musculus
Database: miEAA, GO Annotations indirect mature

microRNAs (3):
- mmu-miR-30e-5p
- mmu-miR-124-3p
- mmu-miR-190a-5p
